Prostacyclin signalling through prostacyclin receptor
Homo sapiens, Harmonizome dataset Reactome Pathways 2024

Link: https://reactome.org/PathwayBrowser/#/R-HSA-392851
Set type: pathway
Association: protein-pathway associations from curated pathways
Measurement: association by literature curation

Genes (19):
GNAS, GNB1, GNB2, GNB3, GNB4, GNB5, GNG10, GNG11, GNG12, GNG13, GNG2, GNG3, GNG4, GNG5, GNG7, GNG8, GNGT1, GNGT2, PTGIR
